Organism: Mus musculus
Source: Gene Ontology annotations
Aspect: molecular function
Evidence codes: IEA electronic annotation; ISO sequence orthology; ISS sequence or structural similarity

Genes annotated directly (1):
- Ndor1 (NADPH dependent diflavin oxidoreductase 1): enables, IEA; ISS; ISO

GO term: NADPH-iron-sulfur [2Fe-2S] protein oxidoreductase activity
Catalysis of the reaction: 2 oxidized [2Fe-2S]-[protein] + NADPH = 2 reduced [2Fe-2S]-[protein] + NADP+ + H+.
Identifier: GO:0160246
Parent terms: is a oxidoreductase activity, acting on iron-sulfur proteins as donors, NAD or NADP as acceptor
